# rabies

Organism: Mus musculus
Source: Rat Genome Database disease ontology annotations
Evidence codes: IEP expression pattern; IMP mutant phenotype

A viral infectious disease that results in inflammation located in brain or located in spinal cord, has material basis in viruses in the genus Lyssavirus, which are transmitted by bite of an infected animal, or transmitted by contact of mucous membranes with saliva of an infected animal. The infection has symptom fever, has symptom headache, has symptom prickling or itching sensation at the site of bite, has symptom anxiety, has symptom confusion, has symptom agitation, has symptom delirium, has symptom difficulty swallowing, has symptom hydrophobia, and has symptom paralysis. Most human cases of rabies are caused by the Rabies virus (Lyssavirus rabies) transmitted from dogs.

Genes annotated directly (4):
- Camk2n1 (calcium/calmodulin-dependent protein kinase II inhibitor 1): IEP PMID:17010311
- Cd274 (CD274 antigen): IMP PMID:18490751
- Ncam1 (neural cell adhesion molecule 1): IMP PMID:9696812
- Nefh (neurofilament, heavy polypeptide): IEP PMID:29509660

Identifier: DOID:11260
Synonyms: hydrophobia; lyssa
Parent terms: is a Rhabdoviridae Infections
